retinitis pigmentosa 37
Danio rerio, Alliance of Genome Resources disease annotations

A retinitis pigmentosa that has material basis in mutation in the NR2E3 gene on chromosome 15q23.

Identifier: DOID:0110399
Synonyms: RP37
Parent terms: is a autosomal dominant disease; is a autosomal recessive disease; is a retinitis pigmentosa
Evidence codes: IEA electronic annotation

Associated genes (1):
- nr2e3 (nuclear receptor subfamily 2, group E, member 3): implicated via orthology, IEA based on NR2E3 (Hsa)
